Organism: Homo sapiens
Source: miEAA, miRPathDB GO Biological process mature

microRNAs (2):
hsa-miR-146a-5p hsa-miR-223-3p

microRNA set: positive regulation of type 2 immune response
